trigeminal nerve development
Sus scrofa, Gene Ontology annotations

The process whose specific outcome is the progression of the trigeminal nerve over time, from its formation to the mature structure. The trigeminal nerve is composed of three large branches. They are the ophthalmic (V1, sensory), maxillary (V2, sensory) and mandibular (V3, motor and sensory) branches. The sensory ophthalmic branch travels through the superior orbital fissure and passes through the orbit to reach the skin of the forehead and top of the head. The maxillary nerve contains sensory branches that reach the pterygopalatine fossa via the inferior orbital fissure (face, cheek and upper teeth) and pterygopalatine canal (soft and hard palate, nasal cavity and pharynx). The motor part of the mandibular branch is distributed to the muscles of mastication, the mylohyoid muscle and the anterior belly of the digastric. The mandibular nerve also innervates the tensor veli palatini and tensor tympani muscles. The sensory part of the mandibular nerve is composed of branches that carry general sensory information from the mucous membranes of the mouth and cheek, anterior two-thirds of the tongue, lower teeth, skin of the lower jaw, side of the head and scalp and meninges of the anterior and middle cranial fossae.

Identifier: GO:0021559
Synonyms: cranial nerve 5 development; cranial nerve V development
Parent terms: is a cranial nerve development
Child terms with annotated genes: trigeminal nerve morphogenesis (4)
Aspect: biological process
Evidence codes: IEA electronic annotation

Genes annotated directly: involved in, IEA (4):
ISL1, NEUROG1, POU4F1, TIFAB

Further genes annotated to more specific terms (4):
- SEMA3F (semaphorin 3F)
- PLXNA3 (plexin A3)
- PLXNA4 (plexin A4)
- NRP1 (neuropilin 1)
